# C9orf135-DT

Organism: Homo sapiens
Source: Enrichr library lncHUB lncRNA Co-Expression
Set type: genes whose expression correlates most with the named gene across public RNA-seq samples
Resource: https://amp.pharm.mssm.edu/lnchub/

Genes (100):
- ACSBG2 (acyl-CoA synthetase bubblegum family member 2)
- ACTL7A (actin like 7A)
- ACTL7B (actin like 7B)
- ACTL9 (actin like 9)
- ACTRT2 (actin related protein T2)
- ADAM30 (ADAM metallopeptidase domain 30)
- AKAP4 (A-kinase anchoring protein 4)
- ANKRD7 (ankyrin repeat domain 7)
- BOD1L2 (biorientation of chromosomes in cell division 1 like 2)
- BPIFA3 (BPI fold containing family A member 3)
- C10orf53 (chromosome 10 open reading frame 53)
- C10orf62 (chromosome 10 open reading frame 62)
- C16orf78 (chromosome 16 open reading frame 78)
- C16orf82 (chromosome 16 open reading frame 82)
- C1orf185 (chromosome 1 open reading frame 185)
- C20orf173 (chromosome 20 open reading frame 173)
- CAPZA3 (capping actin protein of muscle Z-line subunit alpha 3)
- CATSPERZ (catsper channel auxiliary subunit zeta)
- CCDC42 (coiled-coil domain containing 42)
- CCDC54 (coiled-coil domain containing 54)
- CCDC70 (coiled-coil domain containing 70)
- CCT8L2 (chaperonin containing TCP1 subunit 8 like 2)
- CETN1 (centrin 1)
- CFAP95 (cilia and flagella associated protein 95)
- CIMIP4 (ciliary microtubule inner protein 4)
- CMTM2 (CKLF like MARVEL transmembrane domain containing 2)
- CYLC2 (cylicin 2)
- DNAJB8 (DnaJ heat shock protein family (Hsp40) member B8)
- DND1 (DND microRNA-mediated repression inhibitor 1)
- DNMT3L (DNA methyltransferase 3 like)
- DPPA2 (developmental pluripotency associated 2)
- DPPA3 (developmental pluripotency associated 3)
- DPPA4 (developmental pluripotency associated 4)
- EPPIN (epididymal peptidase inhibitor)
- EPPIN-WFDC6 (EPPIN-WFDC6 readthrough)
- FAM236A (family with sequence similarity 236 member A)
- FAM236B (family with sequence similarity 236 member B)
- FAM24A (family with sequence similarity 24 member A)
- FAM47B (family with sequence similarity 47 member B)
- FSCB (fibrous sheath CABYR binding protein)
- GARIN3 (golgi associated RAB2 interactor family member 3)
- GDF3 (growth differentiation factor 3)
- GK2 (glycerol kinase 2)
- H1-7 (H1.7 linker histone)
- HMGB4 (high mobility group box 4)
- IQCF2 (IQ motif containing F2)
- IQCF3 (IQ motif containing F3)
- IRGC (immunity related GTPase cinema)
- KHDC1L (KH domain containing 1 like)
- KIF2B (kinesin family member 2B)
- KLF17 (KLF transcription factor 17)
- LELP1 (late cornified envelope like proline rich 1)
- LIN28A (lin-28 RNA binding posttranscriptional regulator A)
- NODAL (nodal growth differentiation factor)
- ODF1 (outer dense fiber of sperm tails 1)
- OOSP2 (oocyte secreted protein 2)
- P3R3URF (PIK3R3 upstream open reading frame)
- PAPOLB (poly(A) polymerase beta)
- PDHA2 (pyruvate dehydrogenase E1 subunit alpha 2)
- PGK2 (phosphoglycerate kinase 2)
- PHF7 (PHD finger protein 7)
- POM121L12 (POM121 transmembrane nucleoporin like 12)
- POU5F1 (POU class 5 homeobox 1)
- POU5F1B (POU class 5 homeobox 1B)
- PPP3R2 (protein phosphatase 3 regulatory subunit B, beta)
- PRKACG (protein kinase cAMP-activated catalytic subunit gamma)
- PRM1 (protamine 1)
- PRM2 (protamine 2)
- PRM3 (protamine 3)
- PRR30 (proline rich 30)
- RNF151 (ring finger protein 151)
- SCP2D1 (SCP2 sterol binding domain containing 1)
- SEPTIN12 (septin 12)
- SMCP (sperm mitochondria associated cysteine rich protein)
- SPATA16 (spermatogenesis associated 16)
- SPATA19 (spermatogenesis associated 19)
- SPATA3 (spermatogenesis associated 3)
- SPEM1 (spermatid maturation 1)
- SPEM2 (SPEM family member 2)
- SPPL2C (signal peptide peptidase like 2C)
- SSMEM1 (serine rich single-pass membrane protein 1)
- SUN5 (Sad1 and UNC84 domain containing 5)
- TEAD4 (TEA domain transcription factor 4)
- TEX38 (testis expressed 38)
- TEX44 (testis expressed 44)
- TEX51 (testis expressed 51)
- TKTL2 (transketolase like 2)
- TMCO5A (transmembrane and coiled-coil domains 5A)
- TNP2 (transition protein 2)
- TPD52L3 (TPD52 like 3)
- TRIM60 (tripartite motif containing 60)
- TRIM71 (tripartite motif containing 71)
- TRIML2 (tripartite motif family like 2)
- TSACC (TSSK6 activating cochaperone)
- TSSK1B (testis specific serine kinase 1B)
- UBQLN3 (ubiquilin 3)
- UTF1 (undifferentiated embryonic cell transcription factor 1)
- ZNRF4 (zinc and ring finger 4)
- ZPBP (zona pellucida binding protein)
- ZSCAN10 (zinc finger and SCAN domain containing 10)
